Organism: Homo sapiens
Source: Enrichr library Jensen TISSUES
Set type: genes or proteins expressed in a tissue or cell type
Resource: http://tissues.jensenlab.org/

Genes (11):
ABCA5, ABCD4, ABCF2, ABCF3, CD63, FAM120B, HLA-DMA, MARCHF8, TAP1, TAP2, TPP2

Gene set: MEL-JUSO_cell
